# atrial heart septal defect 1

Organism: Danio rerio
Source: Alliance of Genome Resources disease annotations
Evidence codes: IEA electronic annotation

An atrial heart septal defect type 1 associated with variation in the region 5p.

Associated genes (2):
- ccn1 (cellular communication network factor 1): implicated via orthology, IEA based on Ccn1 (Mmu)
- ntf3 (neurotrophin 3): implicated via orthology, IEA based on Ntf3 (Mmu)

Identifier: DOID:0110106
Synonyms: ASD1; atrial septal defect 1
Parent terms: is a atrial heart septal defect
